Organism: Candida parapsilosis CDC317
Source: Gene Ontology annotations
Aspect: molecular function
Evidence codes: IEA electronic annotation

Genes annotated directly (1):
- HTS1: enables, IEA

GO term: histidine-tRNA ligase activity
Catalysis of the reaction: ATP + L-histidine + tRNA(His) = AMP + diphosphate + L-histidyl-tRNA(His).
Identifier: GO:0004821
Synonyms: histidyl-tRNA synthetase activity
Parent terms: is a aminoacyl-tRNA ligase activity
